# FOSB (FosB proto-oncogene, AP-1 transcription factor subunit)

Organism: Homo sapiens
Source: ChEA3 tissue library, urinary
Content: genes co-expressed with the factor in samples of this tissue

Co-expressed genes (300):
CSRNP1, FOS, JUNB, EGR1, PPP1R15A, JUND, ATF3, ZFP36, KLF4, HAS1, MIDN, EGR2, JUN, MCL1, NR4A1, KDM6B, IER2, NR4A3, ARC, NLRP3, SOCS3, CD300LB, CD83, JDP2, TRIB1,
RARA, NR2F1, SRF, PIM1, SLC25A25, OSM, PLD4, MPO, ARID5A, MYADM, CIMAP1C, DUSP1, RTL5, LRRC24, BOC, C5AR1, MIDEAS, NFKBID, SERTAD1, DCC, TAMALIN, DUSP5, ERF, DCHS2, CBX4,
NR4A2, HES1, LRRC30, PLEKHG2, NAB2, TNFRSF1B, PHF2, GDNF, PER1, NR2F2, MAP3K8, RNF44, ZFP36L1, HIC1, KLF10, TRAF4, RFX1, SYNGAP1, MBD6, CNTFR, AC008984.7, OTUD1, CD300C, UNC5B, ZNF423,
C17orf107, BCL3, ADAMTS7, MEF2D, GPR183, WASF3, GLI1, PCDHGA2, IKZF4, ITGA8, FAM8A5P, BTG2, PTGER4, PKDCC, NFATC4, ADAMTS10, ZNF362, APBB3, CEBPD, IRF1, MEIS2, SCX, AFF3, MVB12B, PLK3,
TOB2, KLF6, CBFA2T3, BMPER, CXCR5, TLNRD1, SLIT1, EFS, SIX5, LRCH4, AC108448.2, ID1, FBN3, ANO8, PCDH15, PLEK, IER5, HLA-DRB7, CACNG4, CPAMD8, RSPO1, IER5L, KLF2, SMAD7, ROR2,
FBXL7, SLC26A10P, ID3, HOXC10, CTD-3214H19.16, DCHS1, VPS37B, PRDX3P3, BAHCC1, EYA1, RNF122, SSBP3, B4GALNT4, IL11RA, DLG4, SSBP4, SOBP, IRF2BPL, SMARCD3, NXF1, INTS15, SIK1, ZFP36L2, SPI1, NPAS4,
SIDT2, INAFM1, HOXD11, EVL, SERTAD3, RP11-958N24.1, TTYH3, TTC28, CLEC10A, C11orf96, ZBTB46, SPSB3, AMOTL2, ZNF331, TSPOAP1, FAM193B, MATCAP1, PHF1, MEIS1, MEX3D, ING1, SEMA4C, EBF4, DVL3, TIPARP,
GADD45B, DPP6, DUSP2, HOXA3, SF1, JOSD1, ATN1, PER2, METRNL, PCDHGC3, TBX22, DUSP4, CHMP1B, STX11, RALGDS, HBEGF, FOXO6, UNC5C, INPPL1, CLASRP, ULK1, PKD1, ATXN7L2, GNAS, FAM53B,
KDM2B, DTX3, CREM, CSF1R, COL26A1, RAI1, AC138969.4, PI4KAP2, SCARF2, ZNF516, PNRC1, NNAT, PLEKHO2, CACNB3, C19orf38, FIZ1, TSPYL2, PCED1A, ADGRA2, PCOLCE, SIX2, CIC, NCF4, CD248, ST8SIA2,
NTN5, NCAM1, AKAP17A, WAS, MFAP2, HOXD4, AUTS2, MTND2P5, RP11-834C11.12, TMEM94, GPR173, FOXJ2, ITGAM, DPP10, HOXC4, MEX3A, BNIP5, UNCX, GABBR1, NFKBIA, MEX3B, TMEM8B, RP11-440D17.2, SPTB, PIANP,
RP11-325P15.1, CCDC88C, GABBR2, PRRT2, OR4K7P, LAG3, CACHD1, IQCN, FES, SLC22A17, FBLN7, CHRNA1, TSC22D2, CHST14, FBXO33, TSC2, OBP2A, BRD1, PRDM11, LATS2, PACS2, FAM89B, RGCC, SORCS2, PCIF1,
STING1, LRRC4B, NTRK2, UBALD1, ZMIZ1, OLR1, MEST, FAIM2, CLDN4, BICRA, ADGRL1, CABLES1, RGL2, AC009336.19, DMPK, TRIM31, RELA, LTBP3, EMILIN1, USP42, GAS7, IRS2, CACNA1G, LILRB2, NFATC1
